Organism: Escherichia coli K-12
Source: Gene Ontology annotations
Aspect: molecular function
Evidence codes: IDA direct assay; IEA electronic annotation

Genes annotated directly (1):
- yfdE: enables, IDA PMID:23935849; IEA

GO term: acetyl-CoA:oxalate CoA-transferase activity
Catalysis of the reaction: acetyl-CoA + oxalate = acetate + oxalyl-CoA.
Identifier: GO:0036412
Parent terms: is a CoA-transferase activity
